# LINC01115

Organism: Homo sapiens
Source: Enrichr library lncHUB lncRNA Co-Expression
Set type: genes whose expression correlates most with the named gene across public RNA-seq samples
Resource: https://amp.pharm.mssm.edu/lnchub/

Genes (100):
- OR2W3 (olfactory receptor family 2 subfamily W member 3)
- AFF2 (ALF transcription elongation factor 2)
- RAB44 (RAB44, member RAS oncogene family)
- ZNF571 (zinc finger protein 571)
- ZFHX2 (zinc finger homeobox 2)
- NOXRED1 (NADP dependent oxidoreductase domain containing 1)
- CCDC30 (coiled-coil domain containing 30)
- ZNF709 (zinc finger protein 709)
- EPM2AIP1 (EPM2A interacting protein 1)
- CTSW (cathepsin W)
- ZNF763 (zinc finger protein 763)
- SPEF2 (sperm flagellar and cilia associated 2)
- AGAP9 (ArfGAP with GTPase domain, ankyrin repeat and PH domain 9)
- ZNF433 (zinc finger protein 433)
- ELANE (elastase, neutrophil expressed)
- BBS1 (Bardet-Biedl syndrome 1)
- SNTG2 (syntrophin gamma 2)
- CTSG (cathepsin G)
- BEX2 (brain expressed X-linked 2)
- PAK3 (p21 (RAC1) activated kinase 3)
- ZNF844 (zinc finger protein 844)
- SPIN1 (spindlin 1)
- LZTFL1 (leucine zipper transcription factor like 1)
- AGBL4 (AGBL carboxypeptidase 4)
- ZNF396 (zinc finger protein 396)
- NUCB2 (nucleobindin 2)
- NBPF3 (NBPF member 3)
- MAP3K1 (mitogen-activated protein kinase kinase kinase 1)
- PRRT3 (proline rich transmembrane protein 3)
- RFX8 (regulatory factor X8)
- ZNF497 (zinc finger protein 497)
- MORN1 (MORN repeat containing 1)
- ARMH1 (armadillo like helical domain containing 1)
- PAX8 (paired box 8)
- GJD2 (gap junction protein delta 2)
- VWA7 (von Willebrand factor A domain containing 7)
- PABPN1L (PABPN1 like, cytoplasmic)
- TMEM63C (transmembrane protein 63C)
- LIAT1 (ligand of ATE1)
- CPA3 (carboxypeptidase A3)
- ANKRD42 (ankyrin repeat domain 42)
- SSBP2 (single stranded DNA binding protein 2)
- ZNF136 (zinc finger protein 136)
- OSCP1 (organic solute carrier partner 1)
- ZNF10 (zinc finger protein 10)
- P2RY8 (P2Y receptor family member 8)
- FOCAD (focadhesin)
- AK9 (adenylate kinase 9)
- WBP1 (WW domain binding protein 1)
- PYGM (glycogen phosphorylase, muscle associated)
- KDM5B (lysine demethylase 5B)
- CSF3R (colony stimulating factor 3 receptor)
- REM2 (RRAD and GEM like GTPase 2)
- AGAP5 (ArfGAP with GTPase domain, ankyrin repeat and PH domain 5)
- C17orf107 (chromosome 17 open reading frame 107)
- C16orf46 (chromosome 16 open reading frame 46)
- CST7 (cystatin F)
- TSPOAP1 (TSPO associated protein 1)
- NTNG2 (netrin G2)
- DNAJC27 (DnaJ heat shock protein family (Hsp40) member C27)
- IFT122 (intraflagellar transport 122)
- PRMT9 (protein arginine methyltransferase 9)
- TMEM25 (transmembrane protein 25)
- VSTM1 (V-set and transmembrane domain containing 1)
- ZNF135 (zinc finger protein 135)
- FOXS1 (forkhead box S1)
- MAP9 (microtubule associated protein 9)
- REG4 (regenerating family member 4)
- CCDC27 (coiled-coil domain containing 27)
- TSPYL1 (TSPY like 1)
- ZNF625-ZNF20 (ZNF625-ZNF20 readthrough (NMD candidate))
- SAMD15 (sterile alpha motif domain containing 15)
- WDR19 (WD repeat domain 19)
- TSGA10 (testis specific 10)
- WDR31 (WD repeat domain 31)
- TFF3 (trefoil factor 3)
- MBTPS1 (membrane bound transcription factor peptidase, site 1)
- FBXL2 (F-box and leucine rich repeat protein 2)
- TTC8 (tetratricopeptide repeat domain 8)
- NDST2 (N-deacetylase and N-sulfotransferase 2)
- GLI1 (GLI family zinc finger 1)
- PCNT (pericentrin)
- ZNF599 (zinc finger protein 599)
- CYTL1 (cytokine like 1)
- PRSS57 (serine protease 57)
- CYB5D1 (cytochrome b5 domain containing 1)
- P4HTM (prolyl 4-hydroxylase, transmembrane)
- TP53BP1 (tumor protein p53 binding protein 1)
- RD3L (RD3 like)
- HGF (hepatocyte growth factor)
- MPO (myeloperoxidase)
- SYT5 (synaptotagmin 5)
- STAB1 (stabilin 1)
- IL23A (interleukin 23 subunit alpha)
- FAM47E (family with sequence similarity 47 member E)
- CLEC11A (C-type lectin domain containing 11A)
- PLPPR3 (phospholipid phosphatase related 3)
- IFT140 (intraflagellar transport 140)
- AZU1 (azurocidin 1)
- OR4C11 (olfactory receptor family 4 subfamily C member 11)
